Relations of Homo sapiens MRPL1 in curated interaction databases, through Pathway Commons

MRPL1 interacts with ACAD9 (BioGRID) [PMID 22939629, 32877691]; ALYREF (IntAct/BioGRID) [PMID 30833792]; APBB2 (BioGRID) [PMID 26496610]; APP (BioGRID) [PMID 21832049]; ATAD3A (IntAct) [PMID 22453275]; ATAD3B (IntAct) [PMID 22453275]; ATP6V1H (BioGRID) [PMID 26344197]; AUH (BioGRID) [PMID 32877691]; AURKAIP1 (IntAct/BioGRID) [PMID 29568061]; AURKB (IntAct/BioGRID) [PMID 32707033]; BRCC3 (IntAct/BioGRID) [PMID 26496610]; C1QBP (BioGRID) [PMID 32877691]; CAND1 (IntAct/BioGRID) [PMID 21145461]; CHCHD1 (BioGRID) [PMID 32877691]; CIRBP (IntAct/BioGRID) [PMID 28514442, 33961781]; COQ4 (BioGRID) [PMID 27499296]; COQ8A (IntAct/BioGRID) [PMID 32707033]; CORO1B (BioGRID) [PMID 26344197]; CORO1C (BioGRID) [PMID 26344197]; CS (BioGRID) [PMID 32877691]; CUL3 (IntAct/BioGRID) [PMID 21145461]; CYLD (BioGRID) [PMID 27591049]; DLAT (BioGRID) [PMID 22939629]; DNAJC15 (BioGRID) [PMID 33957083]; ECT2 (BioGRID) [PMID 31586073].
MRPL1 interacts with FASTKD5 (BioGRID) [PMID 32877691]; FGFR3 (IntAct/BioGRID) [PMID 35384245]; FZR1 (BioGRID) [PMID 33306668]; GADD45GIP1 (IntAct/BioGRID) [PMID 26496610, 33961781]; GATD3 (BioGRID) [PMID 32877691]; GFM1 (BioGRID) [PMID 32877691]; GLI4 (BioGRID) [PMID 33961781]; GOPC (IntAct/BioGRID) [PMID 25416956]; H1-7 (BioGRID) [PMID 33961781]; HABP4 (BioGRID) [PMID 28695742]; HINT2 (BioGRID) [PMID 32877691]; HNRNPA1 (IntAct/BioGRID) [PMID 25324306, 26186194, 28514442, 33961781]; HNRNPD (BioGRID) [PMID 35271311]; HNRNPL (BioGRID) [PMID 35271311]; HNRNPU (BioGRID) [PMID 33961781]; HSCB (BioGRID) [PMID 33957083]; HSPA1L (BioGRID) [PMID 22939629]; HSPD1 (IntAct/BioGRID) [PMID 29568061]; IGF2BP1 (BioGRID) [PMID 35271311]; IGF2BP3 (BioGRID) [PMID 33961781]; ILF3 (BioGRID) [PMID 22939629]; IRS2 (IntAct/BioGRID) [PMID 26496610]; JUN (IntAct) [PMID 25609649]; KLF15 (IntAct/BioGRID) [PMID 35140242]; LIN28A (BioGRID) [PMID 33961781].
MRPL1 interacts with LRPPRC (BioGRID) [PMID 32877691]; LSM14A (BioGRID) [PMID 35271311]; LTK (IntAct/BioGRID) [PMID 35384245]; MALSU1 (BioGRID) [PMID 33961781]; MAPK14 (BioGRID) [PMID 36736316]; MDH2 (BioGRID) [PMID 32877691]; METTL15 (BioGRID) [PMID 32877691]; METTL17 (BioGRID) [PMID 32877691]; MGST3 (IntAct) [PMID 29568061]; MMGT1 (BioGRID) [PMID 22939629]; MRM1 (BioGRID) [PMID 29568061]; MRPL10 (IntAct/BioGRID) [PMID 22939629, 26496610, 28514442, 33961781]; MRPL11 (BioGRID) [PMID 22939629, 32877691]; MRPL12 (IntAct/BioGRID) [PMID 22939629, 26496610, 33961781]; MRPL13 (IntAct/BioGRID) [PMID 26496610, 33961781]; MRPL14 (IntAct/BioGRID) [PMID 26496610]; MRPL15 (IntAct/BioGRID) [PMID 26496610]; MRPL16 (IntAct/BioGRID) [PMID 26496610]; MRPL17 (IntAct/BioGRID) [PMID 26496610]; MRPL18 (IntAct/BioGRID) [PMID 26496610, 33961781]; MRPL19 (IntAct/BioGRID) [PMID 26496610]; MRPL2 (IntAct/BioGRID) [PMID 26496610, 33961781]; MRPL20 (IntAct/BioGRID) [PMID 26496610]; MRPL21 (IntAct/BioGRID) [PMID 26496610]; MRPL23 (BioGRID) [PMID 33961781].
MRPL1 interacts with MRPL27 (BioGRID) [PMID 33961781]; MRPL28 (IntAct/BioGRID) [PMID 26186194, 28514442, 33961781]; MRPL3 (IntAct/BioGRID) [PMID 26496610]; MRPL30 (IntAct/BioGRID) [PMID 26496610, 33961781]; MRPL32 (IntAct/BioGRID) [PMID 26496610]; MRPL33 (IntAct/BioGRID) [PMID 26496610]; MRPL34 (IntAct/BioGRID) [PMID 26496610]; MRPL35 (IntAct/BioGRID) [PMID 26496610]; MRPL37 (IntAct/BioGRID) [PMID 26496610, 33961781]; MRPL38 (IntAct/BioGRID) [PMID 26496610]; MRPL39 (IntAct/BioGRID) [PMID 26186194, 26496610, 28514442, 33961781]; MRPL4 (IntAct/BioGRID) [PMID 22939629, 26186194, 28514442, 33961781]; MRPL40 (IntAct/BioGRID) [PMID 26496610]; MRPL41 (IntAct/BioGRID) [PMID 28514442, 33961781]; MRPL42 (IntAct/BioGRID) [PMID 26496610, 28514442, 33961781]; MRPL43 (IntAct/BioGRID) [PMID 26496610]; MRPL44 (IntAct/BioGRID) [PMID 26496610]; MRPL45 (IntAct/BioGRID) [PMID 26496610]; MRPL47 (IntAct/BioGRID) [PMID 26186194, 28514442, 33961781]; MRPL49 (IntAct/BioGRID) [PMID 26496610]; MRPL50 (IntAct/BioGRID) [PMID 26496610, 28514442, 33961781]; MRPL51 (BioGRID) [PMID 33961781]; MRPL52 (IntAct/BioGRID) [PMID 26496610, 33961781]; MRPL53 (IntAct/BioGRID) [PMID 26496610, 33961781]; MRPL57 (IntAct/BioGRID) [PMID 26496610].
MRPL1 interacts with MRPL58 (IntAct/BioGRID) [PMID 20186120, 26496610, 32877691]; MRPL9 (IntAct/BioGRID) [PMID 26496610]; MRPS12 (BioGRID) [PMID 32877691]; MRPS18A (IntAct/BioGRID) [PMID 26496610]; MRPS26 (BioGRID) [PMID 32877691]; MRPS30 (IntAct/BioGRID) [PMID 26186194, 28514442, 33961781]; MRPS7 (BioGRID) [PMID 22939629]; MRRF (BioGRID) [PMID 32877691]; MRTO4 (BioGRID) [PMID 26344197]; MSI1 (BioGRID) [PMID 33961781]; MSLN (BioGRID) [PMID 22939629]; MTERF3 (BioGRID) [PMID 32877691]; MTG1 (BioGRID) [PMID 32877691]; MTG2 (BioGRID) [PMID 32877691]; MTIF2 (BioGRID) [PMID 32877691]; MTIF3 (BioGRID) [PMID 32877691]; MTNAP1 (BioGRID) [PMID 32877691]; MTRES1 (BioGRID) [PMID 27499296, 32877691]; MTRF1 (BioGRID) [PMID 32877691]; MTRF1L (BioGRID) [PMID 32877691]; MTRFR (BioGRID) [PMID 32877691]; MYC (BioGRID) [PMID 35013218]; MYCN (BioGRID) [PMID 35013218]; NCKAP5L (IntAct/BioGRID) [PMID 26496610]; NDUFAF1 (IntAct/BioGRID) [PMID 24344204].
MRPL1 interacts with NFX1 (BioGRID) [PMID 31059266]; NGRN (BioGRID) [PMID 32877691]; NR2C2 (BioGRID) [PMID 30463901]; NUP42 (BioGRID) [PMID 33961781]; PARP16 (IntAct/BioGRID) [PMID 26496610]; PDK1 (IntAct/BioGRID) [PMID 29568061]; PI4KA (IntAct/BioGRID) [PMID 26496610]; PLEKHA4 (BioGRID) [PMID 31091453]; PMPCA (BioGRID) [PMID 32877691]; PMPCB (BioGRID) [PMID 32877691]; PRKCZ (BioGRID) [PMID 29491746]; PRPF40A (IntAct/BioGRID) [PMID 26496610]; PRPF6 (BioGRID) [PMID 34133714]; PRR3 (BioGRID) [PMID 33961781]; PTPN11 (IntAct) [PMID 35384245]; PTTG1 (IntAct/BioGRID) [PMID 26496610]; RANBP1 (BioGRID) [PMID 35271311]; RBM3 (BioGRID) [PMID 26472337]; RBMS2 (BioGRID) [PMID 33961781]; RC3H1 (BioGRID) [PMID 30209976]; RC3H2 (BioGRID) [PMID 30209976]; RECQL4 (BioGRID) [PMID 29229926]; RHOG (BioGRID) [PMID 31871319]; RIOK1 (BioGRID) [PMID 21081503]; RPL10 (BioGRID) [PMID 33961781].
MRPL1 interacts with RPL12 (BioGRID) [PMID 26344197]; RPL13 (IntAct/BioGRID) [PMID 26186194, 28514442, 33961781]; RPL13A (BioGRID) [PMID 33961781]; RPL17 (BioGRID) [PMID 33961781]; RPL19 (BioGRID) [PMID 33961781]; RPL23AP32 (BioGRID) [PMID 33961781]; RPL26 (BioGRID) [PMID 33961781]; RPL27A (BioGRID) [PMID 33961781]; RPL3 (BioGRID) [PMID 33961781]; RPL37 (BioGRID) [PMID 33961781]; RPL6 (BioGRID) [PMID 33961781]; RPS20 (BioGRID) [PMID 26344197]; RPS6 (BioGRID) [PMID 33961781]; RPS8 (IntAct/BioGRID) [PMID 26186194, 28514442, 33961781]; RPUSD4 (BioGRID) [PMID 32877691]; SDHA (BioGRID) [PMID 22939629]; SERBP1 (BioGRID) [PMID 28695742]; SETD4 (BioGRID) [PMID 26344197]; SGK3 (IntAct/BioGRID) [PMID 32707033]; SIRT4 (IntAct) [PMID 25525879]; SLC25A10 (BioGRID) [PMID 26496610]; SLC30A7 (IntAct/BioGRID) [PMID 26496610]; SNRNP70 (BioGRID) [PMID 29802200]; SOX2 (IntAct/BioGRID) [PMID 23667531]; SPAG16 (IntAct/BioGRID) [PMID 32296183].
MRPL1 interacts with SRSF3 (BioGRID) [PMID 33961781]; SRSF4 (BioGRID) [PMID 33961781]; SRSF5 (BioGRID) [PMID 33961781]; SSB (IntAct/BioGRID) [PMID 26496610]; SSBP1 (BioGRID) [PMID 32877691]; SUGCT (BioGRID) [PMID 27499296]; TACO1 (BioGRID) [PMID 32877691]; TBRG4 (BioGRID) [PMID 32877691]; TFAM (BioGRID) [PMID 32877691]; TMEM70 (BioGRID) [PMID 32877691]; TRIM67 (BioGRID) [PMID 36215168]; TRMT61B (IntAct/BioGRID) [PMID 29568061]; TRUB2 (BioGRID) [PMID 32877691]; TSFM (BioGRID) [PMID 32877691]; TUFM (BioGRID) [PMID 22939629, 32877691]; USP11 (BioGRID) [PMID 36490346]; VPS52 (IntAct/BioGRID) [PMID 32296183]; VWA8 (BioGRID) [PMID 32877691]; WDHD1 (BioGRID) [PMID 35831314]; XRN2 (BioGRID) [PMID 29395067]; YBX1 (IntAct/BioGRID) [PMID 22118625, 33961781, 35271311]; YBX2 (BioGRID) [PMID 33961781]; ZC3H3 (BioGRID) [PMID 26186194, 33961781]; ZC3HAV1 (BioGRID) [PMID 29395067]; ZRANB1 (BioGRID) [PMID 35944360].
MRPL1 is in a complex with DAP3 (CORUM) [PMID 14681386]; GADD45GIP1 (IntAct) [PMID 14681455, 25838379, 26789594, 27023846]; KGD4 (CORUM) [PMID 14681386]; LACTB (CORUM) [PMID 14681386]; MRPL10 (IntAct/CORUM) [PMID 14681386, 14681455, 25838379, 26789594, 27023846]; MRPL11 (IntAct/CORUM) [PMID 14681386, 14681455, 25838379, 26789594, 27023846]; MRPL12 (IntAct/CORUM) [PMID 14681386, 14681455, 25838379, 26789594, 27023846]; MRPL13 (IntAct/CORUM) [PMID 14681386, 14681455, 25838379, 26789594, 27023846]; MRPL14 (IntAct/CORUM) [PMID 14681386, 14681455, 25838379, 26789594, 27023846]; MRPL15 (IntAct/CORUM) [PMID 14681386, 14681455, 25838379, 26789594, 27023846]; MRPL16 (IntAct/CORUM) [PMID 14681386, 14681455, 25838379, 26789594, 27023846]; MRPL17 (IntAct/CORUM) [PMID 14681386, 14681455, 25838379, 26789594, 27023846]; MRPL18 (IntAct/CORUM) [PMID 14681386, 14681455, 25838379, 26789594, 27023846]; MRPL19 (IntAct/CORUM) [PMID 14681386, 14681455, 25838379, 26789594, 27023846]; MRPL2 (IntAct/CORUM) [PMID 14681386, 14681455, 25838379, 26789594, 27023846]; MRPL20 (IntAct/CORUM) [PMID 14681386, 14681455, 25838379, 26789594, 27023846]; MRPL21 (IntAct/CORUM) [PMID 14681386, 14681455, 25838379, 26789594, 27023846]; MRPL22 (IntAct/CORUM) [PMID 14681386, 14681455, 25838379, 26789594, 27023846]; MRPL23 (IntAct/CORUM) [PMID 14681386, 14681455, 25838379, 26789594, 27023846]; MRPL24 (IntAct/CORUM) [PMID 14681386, 14681455, 25838379, 26789594, 27023846]; MRPL27 (IntAct/CORUM) [PMID 14681386, 14681455, 25838379, 26789594, 27023846]; MRPL28 (IntAct/CORUM) [PMID 14681386, 14681455, 25838379, 26789594, 27023846]; MRPL3 (IntAct/CORUM) [PMID 14681386, 14681455, 25838379, 26789594, 27023846]; MRPL30 (IntAct/CORUM) [PMID 14681386, 14681455, 25838379, 26789594, 27023846]; MRPL32 (IntAct/CORUM) [PMID 14681386, 14681455, 25838379, 26789594, 27023846].
MRPL1 is in a complex with MRPL33 (IntAct/CORUM) [PMID 14681386, 14681455, 25838379, 26789594, 27023846]; MRPL34 (IntAct/CORUM) [PMID 14681386, 14681455, 25838379, 26789594, 27023846]; MRPL35 (IntAct/CORUM) [PMID 14681386, 14681455, 25838379, 26789594, 27023846]; MRPL36 (IntAct/CORUM) [PMID 14681386, 14681455, 25838379, 26789594, 27023846]; MRPL37 (IntAct/CORUM) [PMID 14681386, 14681455, 25838379, 26789594, 27023846]; MRPL38 (IntAct/CORUM) [PMID 14681386, 14681455, 25838379, 26789594, 27023846]; MRPL39 (IntAct/CORUM) [PMID 14681386, 14681455, 25838379, 26789594, 27023846]; MRPL4 (IntAct/CORUM) [PMID 14681386, 14681455, 25838379, 26789594, 27023846]; MRPL40 (IntAct/CORUM) [PMID 14681386, 14681455, 25838379, 26789594, 27023846]; MRPL41 (IntAct/CORUM) [PMID 14681386, 14681455, 25838379, 26789594, 27023846]; MRPL42 (IntAct/CORUM) [PMID 14681386, 14681455, 25838379, 26789594, 27023846]; MRPL43 (IntAct/CORUM) [PMID 14681386, 14681455, 25838379, 26789594, 27023846]; MRPL44 (IntAct/CORUM) [PMID 14681386, 14681455, 25838379, 26789594, 27023846]; MRPL45 (IntAct/CORUM) [PMID 14681386, 14681455, 25838379, 26789594, 27023846]; MRPL46 (IntAct/CORUM) [PMID 14681386, 14681455, 25838379, 26789594, 27023846]; MRPL47 (IntAct/CORUM) [PMID 14681386, 14681455, 25838379, 26789594, 27023846]; MRPL48 (IntAct/CORUM) [PMID 14681386, 14681455, 25838379, 26789594, 27023846]; MRPL49 (IntAct/CORUM) [PMID 14681386, 14681455, 25838379, 26789594, 27023846]; MRPL50 (IntAct/CORUM) [PMID 14681386, 14681455, 25838379, 26789594, 27023846]; MRPL51 (IntAct/CORUM) [PMID 14681386, 14681455, 25838379, 26789594, 27023846]; MRPL52 (IntAct/CORUM) [PMID 14681386, 14681455, 25838379, 26789594, 27023846]; MRPL53 (IntAct/CORUM) [PMID 14681386, 14681455, 25838379, 26789594, 27023846]; MRPL54 (IntAct/CORUM) [PMID 14681386, 14681455, 25838379, 26789594, 27023846]; MRPL55 (IntAct/CORUM) [PMID 14681386, 14681455, 25838379, 26789594, 27023846]; MRPL57 (IntAct) [PMID 14681455, 25838379, 26789594, 27023846].
MRPL1 is in a complex with MRPL58 (IntAct) [PMID 14681455, 25838379, 26789594, 27023846]; MRPL9 (IntAct/CORUM) [PMID 14681386, 14681455, 25838379, 26789594, 27023846]; MRPS10 (CORUM) [PMID 14681386]; MRPS11 (CORUM) [PMID 14681386]; MRPS12 (CORUM) [PMID 14681386]; MRPS14 (CORUM) [PMID 14681386]; MRPS15 (CORUM) [PMID 14681386]; MRPS16 (CORUM) [PMID 14681386]; MRPS17 (CORUM) [PMID 14681386]; MRPS18A (IntAct/CORUM) [PMID 14681386, 14681455, 25838379, 26789594, 27023846]; MRPS18B (CORUM) [PMID 14681386]; MRPS18C (CORUM) [PMID 14681386]; MRPS2 (CORUM) [PMID 14681386]; MRPS21 (CORUM) [PMID 14681386]; MRPS22 (CORUM) [PMID 14681386]; MRPS23 (CORUM) [PMID 14681386]; MRPS24 (CORUM) [PMID 14681386]; MRPS25 (CORUM) [PMID 14681386]; MRPS26 (CORUM) [PMID 14681386]; MRPS27 (CORUM) [PMID 14681386]; MRPS28 (CORUM) [PMID 14681386]; MRPS30 (IntAct/CORUM) [PMID 14681386, 14681455, 25838379, 26789594, 27023846]; MRPS31 (CORUM) [PMID 14681386]; MRPS33 (CORUM) [PMID 14681386]; MRPS34 (CORUM) [PMID 14681386].
MRPL1 is in a complex with MRPS35 (CORUM) [PMID 14681386]; MRPS5 (CORUM) [PMID 14681386]; MRPS6 (CORUM) [PMID 14681386]; MRPS7 (CORUM) [PMID 14681386]; MRPS9 (CORUM) [PMID 14681386].